Curated gene-disease associations, DisGeNET
Organism: Homo sapiens
Each line gives the genes, then the name.

FZD4, AGT, LRP5 -> Retinopathy of Prematurity
TREX1 -> Retinopathy, CTCAE
RS1 -> Retinoschisis
RS1 -> Retinoschisis, Degenerative
RS1 -> Retinoschisis, Juvenile, X-Linked
RPGRIP1 -> Retraction Nystagmus
CAPN1 -> Retrobulbar Neuritis
PRRX1 -> Retrognathia
ACTG1 -> Retrognathia (in some patients)
PREP -> Retrograde Memory Loss
PREP -> Retrograde amnesia
LBR -> Reynolds syndrome
RHAG, RHCE, RHD -> Rh Deficiency Syndrome
RHAG, RHCE, RHD -> Rh-Null, Regulator Type
SMARCB1, PGBD5 -> Rhabdoid Tumor
SMARCA4 -> Rhabdoid Tumor Predisposition Syndrome 2
SMARCB1, SMARCA4 -> Rhabdoid tumor predisposition syndrome
CYP2C8 -> Rhabdomyolysis, Cerivastatin-Induced
POMC -> Rhabdomyoma
SLC22A18 -> Rhabdomyosarcoma 1
DICER1 -> Rhabdomyosarcoma, Embryonal, 2
NKX2-1, CACNA2D2 -> Rheumatic Chorea
IL6, MIF, LACC1 -> Rheumatoid Arthritis, Systemic Juvenile
C3, PLAU -> Rheumatoid Purpura
KCNT1 -> Rhinencephalic Epilepsy
ALB -> Rhinitis, Allergic, Perennial
GRIN2A, TTPA, MFSD2A -> Rhinolalia
RSPH4A -> Rhinorrhea
RSPH4A -> Rhinorrhea, CTCAE
LBR, CILK1 -> Rhizomelia
GNPAT -> Rhizomelic chondrodysplasia punctata, type 2
AGPS -> Rhizomelic chondrodysplasia punctata, type 3
GSTP1, IL4 -> Rhonchi
SLC52A1 -> Riboflavin Deficiency
RPIA -> Ribose 5-Phosphate Isomerase Deficiency
EIF4A3 -> Richieri Costa Pereira syndrome
PHEX, CLCN5 -> Rickets, X-Linked Hypophosphatemic
RAPGEF3 -> Rickettsia Infections
RNF168 -> Riddle Syndrome
PITX2, FOXC1, COL4A1 -> Rieger syndrome
